Organism: Homo sapiens
Source: Harmonizome dataset COSMIC Cell Line Gene CNV Profiles
Set type: cell line
Association: gene-cell line associations by copy number variation of gene across cell lines
Measurement: copy number variation by microarray

High copy number (185):
NEO1, ADPGK-AS1, GRIN1, UAP1L1, ENTPD2, HCN4, MAN1B1, DPP7, NPDC1, FUT7, SAPCD2, LINC02908, SEC22B, LOC653513, PDE4DIP, CBX3P2, NOTCH2NLA, METTL4, CDC14C, NDC80, SMCHD1, DLGAP1-AS1, TGIF1, MYL12B, MYL12A,
FIGNL1, VWC2, TXNIP, MIR5087, IKZF1, H2BC18, ZPBP, SPMIP7, H3C13, FCGR1A, HJV, NBPF9, DDC, GNRHR2, ANKRD35, GJA5, CD160, PEX11B, RBM8A, PDZK1, NUDT17, PIAS3, LIX1L, ITGA10, GJA8,
POLR3C, RNF115, GPHRB, GPHRA, RIPK2, NBPF8, ANKRD34A, GRB10, POLR3GL, MIR3147, COBL, OSGIN2, BCL9, CHD1L, NBPF10, LOC100130849, NBPF12, LOC728989, FMO5, ACP6, HYDIN2, LOC650226, H2BC21, DECR1, SF3B4,
H2AC20, CALB1, NBN, ZNF716, PRKAB2, GUSBP10, H2AC21, MTMR11, OTUD7B, BOLA1, DKFZp434L192, LINC00624, NBPF13P, SV2A, CRPPA, MIR4283-1, ANP32E, VPS45, SOSTDC1, PLEKHO1, CA14, ANKMY2, LRRC72, C1orf54, APH1A,
MRPS21, SUMF2, CHCHD2, SNORA15, PHKG1, NUPR2, PSPH, CCT6A, PRPF3, POM121L12, ZNF713, NIPSNAP2, MRPS17, SEPTIN14, RPRD2, ARNT, CTSK, FALEC, TARS2, SNORA22, CTSS, GOLPH3L, ENSA, HORMAD1, ECM1,
MIR4257, ADAMTSL4, MCL1, HPVC1, VSTM2A, VOPP1, SEC61G, LANCL2, EGFR-AS1, ADAMTS16, EGFR, TARS1, BASP1, RXFP3, LOC340113, AMACR, SLC45A2, C1QTNF3, LOC401177, AGXT2, BRIX1, RAI14, TTC23L, RAD1, PRLR,
DNAJC21, LOC340107, LRATD2, MCF2, RPGRIP1L, LOC643802, CHD9, RBL2, AKTIP, HYDIN, LPIN2, LOC727896, EMILIN2, MYOM1, HUS1, UPP1, SUN3, DLGAP1, PKD1L1, C7orf57, ABCA13, H2BC20P, H4C14, H3C14, H2AC19,
ZNF479, ADAMTS12, LSP1P3, PRDM9, CDH10, CDH9, PMCHL1, CDH18, GUSBP1, CDH12

Low copy number (14):
ARHGAP11B, STK11, ULK4P1, SBNO2, CHRFAM7A, LINC02249, COL26A1, SH2B2, SPDYE6, MYL10, MIR4285, CUX1, MIR4509-1, STS

Gene set: NCI-H1568
disease: adenocarcinoma; non-small cell lung cancer (lung primary) (Cell Line Ontology, CLO_0008001)
